# dorsal part of alar p2

Organism: Mus musculus (genes given as human orthologs)
Source: Harmonizome dataset Allen Brain Atlas Adult Mouse Brain Tissue Gene Expression Profiles
Set type: tissue
Association: gene-tissue associations by differential expression of gene across tissues
Measurement: gene expression by in situ hybridization

High expression (827):
IRX1 CACNB3 VAV2 CNNM2 CNST NEK7 SCUBE1 NWD2 LAMA5 PRKAR2A MAP3K6 PRKCQ TAC3 LAMC3 SCRN1 INSYN1 INTS3 SCUBE3 DDX59 ARRB2 SMIM5 CLEC18B WFIKKN2 TNR PDZD8
CTNNBIP1 FUT7 SAMD14 ANO1 GDPD5 TMEM222 SYTL1 UBXN1 PTPDC1 DSP GFRA1 DENND2B VWA3B LTAP1 PNP ZMYM2 DNAI4 CHRNB3 ZSWIM8 CHST2 KLK14 HDGFL2 ACKR2 IQUB FZD7
SERPINF2 PRORP MITF ZKSCAN5 RSPO3 CTSC NPTX2 CSRP2 MMP8 CCT2 AMIGO2 ITGB2 GPR151 GPR139 SULF1 DCTN4 ISG20 CHRNA3 NCK2 KCTD8 PXYLP1 CFAP157 CNMD AIFM3 LRRTM4
LRATD2 NECAB3 C10orf53 UGT2B7 LRP8 GRIK4 ERMAP AOPEP DNAAF3 FRY PPIL6 INMT FANCC TMEM176B HFE CD63 RNASEH1 SLC7A11 CFAP141 SLC35G1 CENPM SS18 CBLN2 GREM1 STC2
AASS CLEC4D CPSF6 LRP6 MNMIP1 ZDHHC18 KREMEN1 PARP4 AKR7A2 DNAH2 MBD2 KRT71 DYRK1B CACFD1 OSM DPP7 WAC TMEM131L MMUT ACOX1 MED13 RIN3 C5 MEIOB AKNA
GANAB FLCN PTGER1 MTHFD1 TFRC CDADC1 TMEM87B VRK1 PCGF6 PCED1B SLC39A12 WDR91 RPL13 LZTR1 ZFAND6 EFHC1 NDUFB7 TMEM212 CDHR4 RAP1B LRRC3B HAUS1 DSG3 KLF13 CUBN
FAM161A DALRD3 GABBR1 MINAR1 FADS2 VSTM2B MTMR1 POMGNT1 HNRNPL CPOX ELFN1 INSL6 TDRD1 DRC11 EIF3E CLTRN AKAP8L LBX1 ZNF354B PCNX4 CACNA2D4 LBH SOAT1 PRSS36 TSNAXIP1
WFDC1 WDFY1 MORN2 DCST1 SNRNP48 USP18 INHBE PLCG1 IRX2 PIP5K1B LRRC46 HNRNPH3 CDC27 KLRB1 NPM3 DYNC2LI1 MSX1 MUSK EXOC4 ICE2 MYLK3 OPRM1 SMPDL3A KCNG2 CCDC13
NECTIN2 C1QL2 EEF2KMT EEF1A1 ADGRF4 CABLES1 BCL2A1 PCMTD2 ATG9B MMP14 HJV OR13C8 CDC37 ZMYM4 GGN DUS3L SEMA3D ZNF804B LRCOL1 SPEN RNASET2 COL5A3 CEP112 DYNLRB2 ID1
DNALI1 CBFA2T3 CLVS2 HIPK1 RAD23B LHFPL2 FHAD1 LIN7C WDR38 ELOVL7 ZSCAN26 SDAD1 NPR1 DNAJB13 SORBS3 SPMIP10 DNAH12 GPR4 OR14J1 POU4F1 ECI1 MYO1E ZNF277 KIF9 NOB1
TNFRSF25 TGFB2 ARHGAP39 TRIM32 NTSR2 RAB4B TSPAN13 TTLL8 MED16 MVB12B PUS10 SPX CCND3 PIP5K1A MLF1 ZPBP HYOU1 CHST10 TEKT1 SLC26A11 GPRIN2 MAN2B2 DDIT3 DNAJA4 ROBO1
TPRKB COX18 CRAMP1 ENKUR PRRC2C MYO7A SREBF1 CACNA1E LVRN CA9 ZNF18 UGT2A2 CDK14 SH3BP4 CHST7 MARK2 PDLIM4 LAMB1 MCUB YIPF1 TESC SRSF9 PLPP2 CROCC RPS17
CFAP44 TNFAIP8 TBX22 TRIM36 KLHL22 BARHL2 TDO2 SLC5A6 CPSF1 ITCH CFAP65 TM4SF20 COL8A1 PDX1 TSPAN3 ETFB NOS2 LOC646862 TPT1 CFAP300 MAP1B NECAB2 LIMD1 DNAH6 DAPK1
CIDEA SYNPR RRM2 CTDNEP1 LGALS3BP RPS10 RAB21 TCP11L2 CD9 CYP7B1 NDUFA1 ENO4 CPT1A KLHL9 TTC16 SPATA18 NKTR MME SLC31A1 KLHDC8B MCOLN1 CLEC4G RGMA HEPHL1 GPBP1
DTX3 TICAM2 EPHA7 PPP1R11 LCTL DNASE1 MGAT4A IL1RAP RPSA EIF3L LEFTY2 IK CLEC14A GNS PHACTR2 MAP10 TMEM237 MSS51 AURKAIP1 ARPC2 CAPSL MGAT4C EMG1 QRICH2 SRPX2
KCNMA1 NUAK2 F10 MAU2 SLC35E3 ABHD17C CARMIL1 FAM220A PLCH2 ZNF608 STEAP1 AK7 HSPA4 DSTN EFS ABCA4 FREM1 BTBD9 ZNF780A ORAI2 UTP18 NID2 SRSF10 KISS1R NCBP2
NRN1 MYRFL SAMD11 MOSMO CCL25 OR2AG1 CPXM1 JAKMIP2 ITGA9 PCOLCE MS4A7 RING1 C6orf62 PCDH10 CDC23 VRK2 SHISAL1 CTNNB1 HYAL4 FAM216A C2CD4C MICOS13 GABBR2 DDX18 PATZ1
GPR179 RAMP2 CHP2 CEMIP2 SERPINI2 KDM4D ANPEP VWA3A LCN9 B3GAT1 OGDH CLDN2 LEP GSTM2 CIB1 TM2D2 UBE2T IFT46 PUDP SAR1A TTC36 SULT6B1 SYT15 SLC25A41 IL10RB
RGCC NR2C2 TNKS CABP5 RNF38 PABPC1 FAM181B FXR2 FCSK RAB7A CHCHD4 POSTN SUSD2 SPAG16 SPG21 TMBIM1 PITX1 KMT5B CETN1 TMEM72 AHCYL2 AQP1 LRRC55 KMT5A UBE2L3
ADGRG7 SLC2A13 CFAP161 GPR150 HNRNPF CEMIP PGPEP1 CNOT8 MPI UNC79 AMER3 EDN1 NXN HOATZ RPS14 SLC13A4 TRAPPC14 TSPAN33 DNAH9 TUBGCP5 NRP2 LATS2 ALPL TANC1 AGL
FAM117B LMAN1L LSG1 TASOR TPST1 OTC SEC24D APIP RNF114 TRPM3 DCDC1 HPDL RFX3 IQGAP2 TAOK2 TTR TUBAL3 NT5C2 TMEM176A USP19 YIPF3 PRLR DAPP1 C20orf96 LCT
PKIB PLCL1 ODF1 RHPN1 PRPS2 IL23A FAM149A BCAR3 GLYCTK RANBP6 MUS81 SLC24A5 ALDH16A1 NTF3 EHD3 ZIC5 XPR1 AK5 HEMK1 PRRC2B MYEF2 ERICH6B FZD10 SIPA1L2 PDIA4
GLIS3 OBSCN THSD7B STX18 ID3 EYA1 ZIC1 UAP1L1 TNFSF8 ACY3 SAXO4 RSPH3 SNX31 ASB14 PSMB8 CLEC7A DEF8 AXIN2 HMGN1 SERPINH1 TICAM1 PTPN14 AGXT2 DLEC1 LCA5
BTBD3 GLG1 METTL27 MFN2 CFD DRC1 NFAM1 SCGN TBC1D9 SEMA6C P4HB NXT1 PPP1R1B TRPV4 ZNF146 SLC39A6 CRLF1 C22orf23 PBXIP1 AEBP1 STXBP4 ABO RIBC2 RASSF9 MSI1
GRIP1 NSUN7 HOMER2 MRO ZFP41 WWC1 GTPBP1 SLC4A5 WDR86 PPFIBP2 MAPK8IP3 ACE SDCCAG8 FAM50A CCNK ATP11C SPRY4 ADH1C DDX3Y RBM12B C4orf36 LOC100652824 EPHA1 CFAP43 ABHD13
USF3 TG SYNE1 CCNL1 STRA8 C1QTNF2 CCDC187 EQTN RCC2 ENDOG TRMU RPL27A LY6G5B CLPS CFAP126 SYN3 TEX9 DCAKD FBLIM1 HSP90B1 HSD17B12 ARL1 RPL22 DLG3 ETF1
GATA5 SEPTIN3 CFAP69 PRXL2A PDAP1 RSPO4 PLAC1 CADPS2 CDH8 CTSA POLL MED25 SOSTDC1 PRELP TLCD2 TCTN2 SNX9 CMTM7 CFAP54 KMT2C RNF215 ATP11A VPS35 SUCO PDE6C
MFAP3 SMC3 UBXN10 KCTD14 PNPLA5 ALDH6A1 SMAD4 CERS6 HTR4 CYC1 OXCT1 CEP70 PPP1R10 C7orf25 THSD7A KPNB1 ANKRD44 RACK1 OTX2 DNAJC3 REST TMEM108 ACAD8 QTGAL OSBPL3
STON2 NUP62 ZNF585A ZNRF4 STXBP3 SND1 ECRG4 S100A1 KLHL34 RBP1 H1-6 VPS13B NOP58 BBS9 HM13 SMARCD1 PM20D2 FAM234B PLTP CADM2 ADAMTS6 MIOX D2HGDH KIF2A PIGB
FERMT2 PCP4 GGNBP2 ODAD2 SNTB1 CTDSP1 ARPC5 HTR2B DCAF13 DNAI3 PDIA6 ARMCX2 CCDC60 LY6G6C CDK12 SPINK8 MPHOSPH10 TMEM47 FGF2 ZFP36L2 OR1D2 NSG2 PROX1 MTMR12 IP6K2
POGLUT2 ITGA7 OC90 RARRES2 SEMA5A HAO2 SNAPC3 ANXA11 VPS50 IGFBP7 PCK1 AHDC1 RHOBTB2 TBC1D32 ANKRD52 C2CD5 COL8A2 SPAG7 RBM15 TMC7 ZIC3 CPS1 HSPB6 SFI1 RIC1
ATF5 TMEM74 WNK2 OSR1 NEDD9 FGF16 TOM1L1 WBP1 STPG4 BTNL2 KIF13A ARFGAP2 NTNG2 LOC102288414 CASP2 MINDY3 XKR9 NLRP12 ALDH4A1 RBIS SSC4D EPS8L2 HERPUD1 SPAG8 MESP1
PGAM1 ANKRD23 HDAC1 CCDC180 GRM6 DNHD1 RASL10A FAM167A AHNAK KRT18 WNT11 PHF5A P2RY1 SGK1 MAOA UHMK1 TMEM89 ST18 STEAP3 FSIP1 TLK1 CYP2C18 PMVK USP7 FIRRM
SLC25A20 AMT

Low expression (753):
RHCG, ETV3, RARRES1, PXK, S100G, IL2RG, TAF1D, ACBD6, ATP12A, TMEM143, TMEM125, GDF7, ZNHIT1, DLX1, PEX5, BMPER, GABRP, SBSN, ASGR1, BRAT1, SAPCD2, CERCAM, AMELY, MTBP, P2RY2,
FOXB1, AKAP3, TEX10, GPX6, ALKBH4, ADCY3, PAX8, FIMP1, LOC100505478, PCDHB12, GPR174, METRNL, DLX2, CLEC1B, NPFFR2, TMEM128, KCNA10, PXN, C1orf116, OR51B6, MIA2, CYP4F8, NEK2, SIGLEC10, TRNAU1AP,
NQO2, CHEK1, FOXD3, TGM5, ADAM19, PCDHB4, ERICH6, ALG14, TMC1, CTF1, DCAF17, GJD2, MEFV, TNFAIP3, RPS13, RAX, DOK5, KRT7, CCKAR, PTPRT, SH3BP5L, SAMD3, PRSS56, P2RX3, BID,
PHTF1, TRAPPC2L, GHRL, RAB7B, SLC22A14, ARHGEF12, LGALS4, RYK, LRRC26, FBLN2, PDCD11, HORMAD2, MELK, LSM4, GEM, CCKBR, KIF2C, SLC16A14, SPATA21, MMP19, SAA1, TYMS, CWC25, SCAMP3, NSUN5,
ERBB2, NMUR1, STC1, MDGA2, HNF1B, TM2D1, PLB1, WDR18, ADA, DLX5, ABCB7, NMRK1, TSSC4, UNC13C, GNE, TMEM11, LIPM, SGCD, NBR1, MYO1F, SELE, CRHR1, BBS10, TLE6, SLC32A1,
DEXI, WDR70, CD79B, LSM2, LRRC49, DDX27, PDE4A, DENND2C, OXT, AHRR, ADM, TRPV6, ZSCAN20, MTF1, CTH, OR8H1, MSRB2, TNFRSF12A, STUB1, ESRP2, PRDX2, VPS37A, LAMB3, OR1L6, SFRP1,
MANEA, NR4A1, SMARCC1, TRIM25, CIMAP2, PPP1R14B, BUD23, PHOX2B, NFS1, HGF, CHMP1A, FBF1, SARS2, IRF6, FGFRL1, LEPROT, NCK1, TAAR9, ZNF595, CMC1, MTRES1, F7, MRPS18B, ADRB2, LYZL1,
APOA5, GTF2H2, GALNT11, GPR87, TNNT3, SEMA4A, CRLS1, CASK, LAS1L, TMPRSS11E, NPC1L1, SINHCAF, AGTR1, ACKR1, SOFU1, IGF2BP2, BUB1, HPGDS, NAA10, PITX3, OSBPL6, APLF, SLC17A5, GTF2H4, ETV6,
COQ5, GRIN3B, ARMH3, BBLN, LCMT1, SUMO3, SYTL5, PRPH, ATP2A3, CXCL16, PLLP, DIO3, AQP5, TEX28, CCN2, BDKRB2, CEACAM1, SLC31A2, VIL1, TEX47, DIO2, ZNRF2, PNCK, SLC2A3, CREM,
ANKIB1, GFI1B, TIMM17A, SPINT1, PRIMPOL, SCN4A, COL4A2, VPS72, SHISAL2B, HOXC11, HARS1, TMCO5A, MPZ, ACTL7A, BAG2, SCN11A, C3orf62, FAM149B1, ITGB6, KAT2B, NUDT15, WDR11, ENTPD6, TRIM50, MRM3,
EPS8L3, TNNI3K, SAMD15, ANGPTL1, SYT12, ZNF654, FGF9, PRMT3, MFNG, FEZ2, DYNC1I1, PDGFA, CMKLR1, MRPL45, GAS1, TLX1, HEMK2, RUNDC1, PPP2CA, COL23A1, MGAM, RIPPLY3, STAC2, SLC3A1, AP4E1,
LRRTM3, NEUROD4, SLC35F4, GPT, TNF, ADISSP, MEIS2, JMY, BFSP1, SEMA4F, OXTR, EXOSC1, PRF1, SGO1, PAK1, VWA2, ADGRL2, CASP9, TGIF2LX, PARP16, NDFIP2, TMEM14A, CD302, L2HGDH, PPP1R35,
CYTL1, RUSC1, RABEP2, LMO2, ESS2, NHERF4, TUT7, CDC42EP3, COPS8, ZBTB48, ANKRD49, DPF2, FAM199X, ZNF217, CD300C, LRP2BP, FBXO2, CNR2, SLC36A1, EFNA3, IL20RB, CRK, PLK1, DMAC2, UGP2,
KLHL18, FAM241B, PTPN22, SLC6A3, TUT1, EFNB1, PFKFB2, STYK1, NUP35, THG1L, TMEM100, YIPF7, CYBC1, TOP2A, EMD, DCTD, CMTM4, EEFSEC, CRYBB1, GAD2, RIOK3, WDR31, PDCL, SYNE4, TPGS2,
RMND1, LPAR2, PDLIM1, MOGS, ELAC2, AR, DPYSL4, BNIPL, UNCX, TBATA, PROCR, CABP2, GRIPAP1, RP9, SNU13, RXFP1, SURF2, PNMT, USP10, STN1, CBY3, THTPA, FGL2, EED, GUCY2F,
KCNV2, BACC1, BNIP3, NLRP10, CIDEC, ST8SIA5, HAND1, PEMT, EPO, ABCA1, CCPG1, PLET1, EVA1C, TSSK2, SPDL1, ACSBG1, CDH16, TUBB4A, ACKR3, PIK3R5, HTRA1, VPS18, GUK1, SMIM19, PFKFB3,
PPM1M, CLIP4, SERPINE1, CCDC70, RNF207, CACNG1, TAOK3, KCNA7, USP48, NTM, TMIGD1, DTYMK, SERPINB13, MCM5, ZC3H12D, TFPT, TESMIN, NOL8, PCDHAC2, PTCD2, LY75, MYH11, GJA3, WNT10B, PROC,
RELB, TNN, HABP4, EPS15L1, VAMP4, CAMSAP1, TAS2R4, BCKDK, DVL2, GARIN1B, VASH2, GNB5, E2F4, TMEM39B, MIS18BP1, MOAP1, WARS2, B3GNT8, FGF12, PCMTD1, SPACA4, RAB30, OVCH2, NNMT, ZNF750,
PEDS1, SNRPB2, NOXA1, TMEM52B, THRA, PKHD1, GPR6, PTGIS, PIF1, CAVIN2, SLX4, GAB2, POLI, GFRA4, AKAP6, PHYHIPL, FGF21, SH3BP1, ANKS6, XIRP1, PAM16, DEF6, ZNF397, KGD4, CCL20,
INPP5D, CYFIP2, PRSS16, STAT5A, B4GALT6, PFKM, TMEM101, DELE1, RFK, PCP2, NAALAD2, OSER1, CCL4, PLXNA3, SIX1, CDC6, ARG1, SLIRP, STIM1, ZNF35, CLDN8, RBPJL, OMG, CTNND2, CCL21,
ZNF8, DNAJB12, METTL6, ZNF280C, DNAJB8, UBE2L6, IL38, HLCS, FDX1, LINS1, LGALS2, GLIS2, FAF1, ECE1, KCNJ1, NRAP, RCCD1, SAMD4B, FBRS, NFKBIZ, GUCA2A, AURKC, BAIAP2L2, HIP1, OAZ3,
DDX19B, CHRM2, ANKRD35, LYZL6, UBD, LAMA3, TENT4A, KIN, PPIP5K2, FGF20, DIABLO, PLD4, MPO, FBXL8, CDCP1, SIRT5, RBM38, NME1, ARHGEF9, ROMO1, PELI3, DNAH14, TIMM8A, UCN3, CHMP6,
HOXB4, AP4B1, LENG9, TMEM59L, ELOVL4, SKA2, NAE1, IL17RD, C21orf91, TTLL1, SBNO1, NEUROG1, TCAF2, AQP8, WNT3, SORCS1, PCDHB2, SART3, GMFB, GLYAT, STBD1, HHIPL1, STAP1, SMPDL3B, SFTPA1,
GHSR, TMEM50B, GRIN1, FNDC3A, DCBLD2, CDKN2D, SERPINI1, TRIM68, TRHR, RGS7, DENND10, MYO5A, SLC4A10, JUNB, WNT3A, MS4A5, AURKA, RIBC1, KIT, GATC, IGF2BP1, TRPM2, THNSL1, EDN3, APOM,
LRFN4, NFU1, TSPAN32, DGKK, BHMT2, SSTR3, HAX1, ANKRD28, VAMP8, TESPA1, GTF2F2, PLEKHA1, CHRNB1, PAQR4, TBX15, AGMAT, MYBPC3, IKBKB, CD1D, GPR34, SAXO1, HTR1B, RTN2, RARA, TBXAS1,
RBSN, SLC45A3, PDE6D, UFSP2, INTS7, CPN2, SPON2, CRYGB, IL12RB1, TRDMT1, ENTR1, C12orf43, DET1, STK17B, SSR2, CYP2F1, SLC27A4, PRSS22, FKBP6, CHRM4, ALG9, SLC35F5, GOLT1A, RPP14, DTX3L,
CCDC8, BFAR, EID3, SPMIP3, MAPK14, LRP3, NPHP1, TAS2R14, FNDC7, NTF4, INSYN2A, LAMTOR4, SPINK5, GADL1, MAPRE1, HEPACAM, SDK1, FBXL9P, SPIRE1, APC, COIL, ADAM9, TRA2A, TMUB2, DSC1,
TUSC1, RPS6KA5, EAF2, SESN3, DNAJC8, LTO1, PTPRM, NTSR1, PPHLN1, KCNK9, ABCA5, ESRRG, ARL5C, TIMD4, S1PR4, PRR16, TBPL1, VPS41, MDFIC, IPMK, ETAA1, TIMP4, MAPK9, GPANK1, HES6,
KRT23, ADCK1, MTA3, SLC17A4, SOAT2, ABTB2, LMX1B, ZNF471, CCDC198, HCRTR2, HAPLN4, DLST, TRAT1, SLC51A, PKP1, KPLCE, GGT6, ARHGAP26, CYP8B1, NUDT9, CLEC6A, SMAD9, GADD45B, NAA60, B4GALT2,
NSL1, CRACR2A, ADSS2, SALL1, TEAD4, KCNC4, IL21, TBC1D4, MIEN1, COL24A1, EIF4EBP3, EIF4A3, MIF, RANBP3, PEX14, EFCAB7, FKBP14, TPMT, GAD1, STX19, PHF12, TMC2, ERAL1, TFEC, UBE2Q1,
GOT1, IFNG, GLRB
